GO term: lipid storage
Species: Aspergillus nidulans FGSC A4
Database: Gene Ontology annotations
Description: The accumulation and maintenance in cells or tissues of lipids, compounds soluble in organic solvents but insoluble or sparingly soluble in aqueous solvents. Lipid reserves can be accumulated during early developmental stages for mobilization and utilization at later stages of development.
Identifier: GO:0019915
Synonyms: lipid retention; retention of lipids; sequestration of lipids; storage of lipids
Parent terms: is a nutrient storage
Child terms with annotated genes: lipid droplet formation (5)
Aspect: biological process
Evidence codes: IBA biological aspect of ancestor; IEA electronic annotation

Genes annotated directly (2):
- ANIA_04966 (seipin): involved in, IBA; IEA
- ANIA_04992 (phospholipid:diacylglycerol acyltransferase): involved in, IBA; IEA

Genes annotated directly: involved in, IEA (4):
- ANIA_11072 (diacylglycerol acyltransferase type 2A)
- SCS3
- ANIA_00802 (phosphatidate phosphatase PAH1)
- ANIA_07747 (bifunctional triacylglycerol lipase/ester hydrolase)

Further genes annotated to more specific terms (3):
- ANIA_00910 (phosphatidylserine decarboxylase 1)
- ANIA_04208 (putative sterol o-acyltransferase (APE2))
- cds1 (phosphatidate cytidylyltransferase)
